Regulator: SNAPC1 (small nuclear RNA activating complex polypeptide 1)
Species: Homo sapiens
Database: RegNetwork

Targets (4):
RB1, TBP, SNAPC3, SNAPC4
